Organism: Homo sapiens
Source: Orphanet rare diseases and associated genes

Associated genes (1):
- SNX14 (sorting nexin 14): disease-causing germline mutation(s) (loss of function), PMID:25439728

Disease: Intellectual disability-coarse face-macrocephaly-cerebellar hypotrophy syndrome
A rare, genetic, central nervous system malformation syndrome characterized by early-onset, progressive, severe cerebellar ataxia associated with progressive, moderate to severe intellectual disability, global developmental delay, progressively coarsening facial features, relative macrocephaly and absence of seizures. Sensorineural hearing loss may be associated. Neuroimaging reveals cerebellar atrophy/hypoplasia.
Identifier: ORPHA:397709
Parent terms: is a Syndrome with a cerebellar malformation as a major feature; is a Multiple congenital anomalies/dysmorphic syndrome-intellectual disability; is a Genetic syndrome with a cerebellar malformation as a major feature; is a Genetic multiple congenital anomalies/dysmorphic syndrome-intellectual disability
